GO term: regulation of chloride transport
Species: Homo sapiens
Database: Gene Ontology annotations
Description: Any process that modulates the frequency, rate or extent of chloride transport.
Identifier: GO:2001225
Parent terms: is a regulation of monoatomic anion transport
Regulates: regulates chloride transport
Child terms with annotated genes: negative regulation of chloride transport (1)
Aspect: biological process
Evidence codes: IMP mutant phenotype

Genes annotated directly (2):
- ABCB1 (ATP binding cassette subfamily B member 1): involved in, IMP PMID:7828597
- ATP8B1 (ATPase phospholipid transporting 8B1): involved in, IMP PMID:27301931

Further genes annotated to more specific terms (1):
- GABRE (gamma-aminobutyric acid type A receptor subunit epsilon)
